Organism: Homo sapiens
Source: Human Phenotype Ontology gene annotations

Genes with this phenotype in their diseases (4):
- ADAM17 (ADAM metallopeptidase domain 17): Neonatal erythroderma-autoinflammation-inflammatory bowel disease syndrome (ORPHA:294023, frequent)
- CDSN (corneodesmosin): Hypotrichosis simplex of the scalp (ORPHA:90368, very frequent)
- KRT74 (keratin 74): Hypotrichosis simplex of the scalp (ORPHA:90368, very frequent)
- LEF1 (lymphoid enhancer binding factor 1): Ectodermal dysplasia 17 with or without limb malformations (OMIM:621224, 2/10)

Phenotype: Slow-growing scalp hair
Scalp hair whose growth is slower than normal.
Identifier: HP:0100038
Parent terms: is a Slow-growing hair; is a Abnormality of the scalp hair
